# ascospore-type prospore nucleus

Organism: Aspergillus nidulans FGSC A4
Source: Gene Ontology annotations
Aspect: cellular component
Evidence codes: IEA electronic annotation

Any nucleus that is part of a ascospore-type prospore.

Genes annotated directly (1):
- ANIA_10020 (proteasome regulatory particle base subunit RPN1): is active in, IEA

Identifier: GO:1905754
Synonyms: cell nucleus of ascospore-type prospore; nucleus of ascospore-type prospore
Parent terms: is a nucleus; part of ascospore-type prospore
